diphthamide deficiency syndrome 2
Xenopus laevis, Alliance of Genome Resources disease annotations

A diphthamide deficiency syndrome that has material basis in homozygous or compound heterozygous mutations in the DPH2 gene on chromosome 1p34.1.

Identifier: DOID:0070478
Synonyms: DEDSSH2; developmental delay with short stature, dysmorphic facial features, and sparse hair 2
Parent terms: is a diphthamide deficiency syndrome; is a Facies
Evidence codes: IEA electronic annotation

Associated genes (1):
- dph2.L (diphthamide biosynthesis 2 L homeolog): implicated via orthology, IEA based on DPH2 (Hsa)
